Organism: Homo sapiens
Source: DisGeNET, all sources
Class: Disease or Syndrome

Score 0.3 or more (2):
UROS, GATA1

Score below 0.1, mostly text-mined (18):
- ALAS2 (5'-aminolevulinate synthase 2)
- FECH (ferrochelatase)
- CEL (carboxyl ester lipase)
- IL5 (interleukin 5)
- SLC27A5 (solute carrier family 27 member 5)
- HAMP (hepcidin antimicrobial peptide)
- PARP9 (poly(ADP-ribose) polymerase family member 9)
- IL33 (interleukin 33)
- AFP (alpha fetoprotein)
- ALAS1 (5'-aminolevulinate synthase 1)
- CD34 (CD34 molecule)
- FUT1 (fucosyltransferase 1 (H blood group))
- HMBS (hydroxymethylbilane synthase)
- LGMN (legumain)
- POSTN (periostin)
- MYDGF (myeloid derived growth factor)
- IL25 (interleukin 25)
- TSLP (thymic stromal lymphopoietin)

Disease: Porphyria, Erythropoietic
UMLS: C0162530
